Organism: Homo sapiens
Source: Harmonizome dataset GO Biological Process Annotations 2023
Set type: biological process
Association: gene-biological process associations from curated gene annotations
Measurement: association by literature curation

Genes (25):
- PARK7 (Parkinsonism associated deglycase)
- GBA2 (glucosylceramidase beta 2)
- C9orf72 (C9orf72-SMCR8 complex subunit)
- ABL1 (ABL proto-oncogene 1, non-receptor tyrosine kinase)
- EFEMP2 (EGF-like fibulin extracellular matrix protein 2)
- CAMSAP2 (calmodulin regulated spectrin associated protein family member 2)
- PRUNE1 (prune exopolyphosphatase 1)
- MAP2 (microtubule associated protein 2)
- CAMSAP3 (calmodulin regulated spectrin associated protein family member 3)
- PIK3CA (phosphatidylinositol-4,5-bisphosphate 3-kinase catalytic subunit alpha)
- HSPA8 (heat shock protein family A (Hsp70) member 8)
- ARL2 (ARF like GTPase 2)
- MAP1A (microtubule associated protein 1A)
- CSF3 (colony stimulating factor 3)
- CHRNA7 (cholinergic receptor nicotinic alpha 7 subunit)
- CAMSAP1 (calmodulin regulated spectrin associated protein 1)
- MAP1S (microtubule associated protein 1S)
- AKAP13 (A-kinase anchoring protein 13)
- GPX1 (glutathione peroxidase 1)
- HAX1 (HCLS1 associated protein X-1)
- MAP1B (microtubule associated protein 1B)
- APOE (apolipoprotein E)
- MAPRE3 (microtubule associated protein RP/EB family member 3)
- MAPT (microtubule associated protein tau)
- AEBP1 (AE binding protein 1)

Gene list: regulation of supramolecular fiber organization
Any process that modulates the frequency, rate or extent of fibril organization. (Gene Ontology, GO_1902903)
Link: http://amigo.geneontology.org/amigo/term/GO_1902903
